Organism: Homo sapiens
Source: miEAA, miRPathDB GO Molecular function mature

microRNAs (1):
hsa-miR-4786-5p

microRNA set: pyridoxal phosphate binding
